Organism: Macaca mulatta
Source: Gene Ontology annotations
Aspect: cellular component
Evidence codes: IBA biological aspect of ancestor; IEA electronic annotation

Genes annotated directly (1):
- FNTB: part of, IEA; IBA

GO term: protein farnesyltransferase complex
A protein complex that possesses protein farnesyltransferase activity.
Identifier: GO:0005965
Parent terms: is a transferase complex; part of cytoplasm
